Set: positive regulation of lymphocyte proliferation
Species: Homo sapiens
Database: Harmonizome dataset GO Biological Process Annotations 2025
Description: Any process that activates or increases the rate or extent of lymphocyte proliferation. (Gene Ontology, GO_0050671)
Link: http://amigo.geneontology.org/amigo/term/GO:0050671
Set type: biological process
Association: gene-biological process associations from curated gene annotations
Measurement: association by literature curation

Genes (78):
AIF1, ANXA1, BCL2, CCDC88B, CCL19, CCL5, CD1D, CD209, CD274, CD276, CD28, CD320, CD38, CD3E, CD40LG, CD46, CD6, CD70, CD74, CD80, CD81, CD86, CHRNB2, CLCF1, EPHB2,
FCGR3B, FCRL3, FGF10, GPR183, HLA-DMB, HLA-DPA1, HLA-DRB3, HLA-E, IL12A, IL12B, IL15, IL18, IL1B, IL2, IL21, IL23A, IL23R, IL4, IL6, IL6ST, IL7, IRS2, JAK2, LEP, LILRB2,
MEF2C, NCK1, NCK2, NCKAP1L, NFATC2, NR5A2, PDCD1LG2, PGAP1, PPY, PTPRC, S100A9, SASH3, SLC7A1, TCF7L1, TFRC, TIRAP, TLR9, TNFRSF13C, TNFRSF4, TNFSF13, TNFSF13B, TNFSF4, TYK2, VAV3, VCAM1,
ZNF335, ZP3, ZP4
